microRNA set: OLFML2B
Species: Homo sapiens
Database: miEAA, NPInter mature

microRNAs (1):
hsa-miR-30b-3p
